Organism: Mus musculus
Source: miEAA, miRTarBase mature

microRNAs (2):
- mmu-miR-380-3p
- mmu-miR-335-3p

microRNA set: Rabepk
